Organism: Homo sapiens
Source: Enrichr library Rummagene signatures
Set type: gene sets mined from supplementary tables of open-access papers
Resource: https://rummagene.com/

Labelled up (79):
- ADPRH (ADP-ribosylarginine hydrolase)
- AKAP13 (A-kinase anchoring protein 13)
- AP1S3 (adaptor related protein complex 1 subunit sigma 3)
- ARF4 (ARF GTPase 4)
- ARHGEF3 (Rho guanine nucleotide exchange factor 3)
- ARL14 (ARF like GTPase 14)
- ARL3 (ARF like GTPase 3)
- ARL4A (ARF like GTPase 4A)
- BSPRY (B-box and SPRY domain containing)
- C1QL1 (complement C1q like 1)
- CD163 (CD163 molecule)
- CGNL1 (cingulin like 1)
- CHML (CHM like Rab escort protein)
- CLIP1 (CAP-Gly domain containing linker protein 1)
- CLP1 (cleavage factor polyribonucleotide kinase subunit 1)
- CLTA (clathrin light chain A)
- CYTH1 (cytohesin 1)
- DBT (dihydrolipoamide branched chain transacylase E2)
- DCBLD2 (discoidin, CUB and LCCL domain containing 2)
- DDHD1 (DDHD domain containing 1)
- DNAH11 (dynein axonemal heavy chain 11)
- DNAJC18 (DnaJ heat shock protein family (Hsp40) member C18)
- DNER (delta/notch like EGF repeat containing)
- DOCK1 (dedicator of cytokinesis 1)
- DYNLL2 (dynein light chain LC8-type 2)
- EHD4 (EH domain containing 4)
- EXOC3L2 (exocyst complex component 3 like 2)
- FN1 (fibronectin 1)
- JAG1 (jagged canonical Notch ligand 1)
- KIF1B (kinesin family member 1B)
- KIF20B (kinesin family member 20B)
- KIF24 (kinesin family member 24)
- KIF26A (kinesin family member 26A)
- KIF2C (kinesin family member 2C)
- KIF3C (kinesin family member 3C)
- KIF4A (kinesin family member 4A)
- KIF4B (kinesin family member 4B)
- KIF5C (kinesin family member 5C)
- KLC4 (kinesin light chain 4)
- KLHDC1 (kelch domain containing 1)
- KLHDC2 (kelch domain containing 2)
- MYH3 (myosin heavy chain 3)
- MYO5B (myosin VB)
- MYOM2 (myomesin 2)
- NETO2 (neuropilin and tolloid like 2)
- NOTCH3 (notch receptor 3)
- PTGER4 (prostaglandin E receptor 4)
- PTPN9 (protein tyrosine phosphatase non-receptor type 9)
- RAB19 (RAB19, member RAS oncogene family)
- RAB22A (RAB22A, member RAS oncogene family)
- RAB30 (RAB30, member RAS oncogene family)
- RAB31 (RAB31, member RAS oncogene family)
- RAB34 (RAB34, member RAS oncogene family)
- RAB4A (RAB4A, member RAS oncogene family)
- RAB8B (RAB8B, member RAS oncogene family)
- RABGEF1 (RAB guanine nucleotide exchange factor 1)
- RAP2A (RAP2A, member of RAS oncogene family)
- RASL11A (RAS like family 11 member A)
- RASL11B (RAS like family 11 member B)
- RASSF4 (Ras association domain family member 4)
- RHOBTB1 (Rho related BTB domain containing 1)
- RHOBTB2 (Rho related BTB domain containing 2)
- RIN2 (Ras and Rab interactor 2)
- RND1 (Rho family GTPase 1)
- SCAMP1 (secretory carrier membrane protein 1)
- SCARF1 (scavenger receptor class F member 1)
- STC2 (stanniocalcin 2)
- STXBP1 (syntaxin binding protein 1)
- SYT11 (synaptotagmin 11)
- TBC1D1 (TBC1 domain family member 1)
- TBC1D12 (TBC1 domain family member 12)
- TRIM61 (tripartite motif containing 61)
- TRIM72 (tripartite motif containing 72)
- TRIM75 (tripartite motif containing 75)
- TTBK2 (tau tubulin kinase 2)
- TXLNG (taxilin gamma)
- UMODL1 (uromodulin like 1)
- UNC13C (unc-13 homolog C)
- ZC3H18 (zinc finger CCCH-type containing 18)

Set: PMC3564263-msb201265-s8.xls-Up-regulated genes-Vesicle-mediated Transport
Study: PMC3564263
